Organism: Gallus gallus
Source: Gene Ontology annotations
Aspect: molecular function
Evidence codes: IEA electronic annotation

Genes annotated directly (3):
- IL13 (interleukin 13): enables, IEA
- IL4 (interleukin 4): enables, IEA
- PIBF1 (progesterone immunomodulatory binding factor 1): enables, IEA

GO term: interleukin-4 receptor binding
Binding to an interleukin-4 receptor.
Identifier: GO:0005136
Parent terms: is a cytokine receptor binding; is a growth factor receptor binding
